Organism: Homo sapiens
Source: DGIdb

Targets (4):
- NFE2L2 (NFE2 like bZIP transcription factor 2): DTC
- APOBEC3G (apolipoprotein B mRNA editing enzyme catalytic subunit 3G): DTC
- APOBEC3F (apolipoprotein B mRNA editing enzyme catalytic subunit 3F): DTC
- USP1 (ubiquitin specific peptidase 1): DTC

Compound: GNF-PF-4612
